# PMC8544337-aging-13-203582-s001.xlsx-up-Supplementary Table 1 Details Of Identified DEGs In Response To OA Treatment In MCF-7 Cells

Organism: Homo sapiens
Source: Enrichr library Rummagene signatures
Set type: gene sets mined from supplementary tables of open-access papers
Resource: https://rummagene.com/

Labelled up (269):
ASNS, LDLR, YPEL4, RETREG1, SDR16C5, CXCL1, GARS1, HRK, NIBAN1, RORB, BBC3, TRIM54, PYHIN1, NPC1, PLEKHF1, HOGA1, IGFL3, BHLHE40, PSG3, DUSP10, FAM167A, RASA4, ECM2, KCNJ2, TRPV2,
NKAIN4, HAP1, P4HA3, TCP11L2, TNFRSF14, MARVELD3, TM4SF19, PIERCE2, PSG7, AP5Z1, GEM, MXD1, GADD45A, IGSF9B, FBXO32, FOSL2, VASH2, STARD4, ANKRD1, F10, MCF2L, UAP1L1, LBHD2, HMOX1, DUSP1,
YPEL5, NPHS1, IGFL4, AREG, CFAP58, CEACAM1, ULBP3, CARS1, HKDC1, CTRB1, KIF26A, PADI1, BLTP3A, CDH15, PLEKHO1, TMEM255B, PSG4, DCLK1, MVD, MSMO1, CEACAM7, TESK2, ADM2, CERT1, GLIS3,
SLC12A1, AMDHD2, EEPD1, ULK1, AHNAK2, STKLD1, SNAI2, KRT16, SYNE4, PGPEP1, ATG2A, TINCR, PSPH, CHAC1, NATD1, TTLL8, ARC, ATF3, CXCL2, TRPV3, EPAS1, AMPD3, SHISA2, CLCN5, PPARGC1A,
NR4A2, SCARF1, PSG9, PMAIP1, CLSTN2, KCP, TVP23A, SLC22A1, TMEM40, MNDA, SLC25A16, RILP, CLCN7, PSG6, IGFN1, ENTPD8, STX3, HMGCS1, CDKN1A, ABHD3, IL33, VTCN1, SPOCK1, DUSP4, LPIN1,
RORC, MYOM3, PRKAG2, FLCN, HBP1, TSC22D3, NFATC4, RTN4R, FAM167B, PTGS2, ITPRIP, STC2, IFITM10, SYNJ2, SLC6A9, PIP5K1B, EGR1, HES2, MAFF, ARHGAP25, DNAJB9, FNIP2, TRIML2, UPP1, KCNJ12,
REPS2, RASA4B, HERPUD1, RRAGC, DRGX, GPNMB, SNX30, SLC19A2, LSAMP, PFKFB2, RAB3IL1, PDK4, IGFL2, INSIG1, IL1RN, CREBRF, CACNA1C, PLB1, SLC6A6, HEY1, IRAK2, HSPA5, CEBPG, ADGRG1, CTH,
TNFSF9, BTBD19, SLC7A8, PSG1, PINLYP, NUPR1, SLFN5, PIP5KL1, GDF15, SPRY4, RBBP8NL, TUBE1, CBS, SESN2, PERM1, THEM5, ULBP1, GCNT3, PIM1, SLC43A1, PPP1R3B, CSF1R, LAMA1, NEU1, KIF21B,
KLHL24, KCNJ18, SMPDL3A, PSAT1, HIP1R, CTRB2, FNIP1, TRIB3, KLHL30, FOLR1, ALK, ULBP2, BEST1, DHRS3, PTPRR, JAG1, SPOCK2, LIF, ALOXE3, IL11, DTNA, ALDH1L2, FHIP1A, YPEL2, GIPR,
FLACC1, CPEB4, TBC1D2, CEACAM21, PLA1A, PIWIL2, PSG8, CXCL3, CEACAM5, CCN3, SH3PXD2B, CRYM, MTUS1, ZBTB43, LURAP1L, ADGRF4, SLC7A11, HTR1D, GRB10, CREB5, CEACAM6, CAVIN4, ATF4, GNPDA1, ARHGEF4,
INHBE, PDE2A, SERPINE1, SLC3A2, FOSB, RNF223, KLHDC7B, CCDC24, HSPBAP1, PPP1R15A, LYST, STX11, DUSP5, WHRN, CREG2, DDIT3, KIAA0513, GPT2, SH2D5

Study: PMC8544337
